Phenotype: small sperm head
Species: Mus musculus
Database: Mouse Genome Informatics, Mammalian Phenotype annotations of single-gene genotypes
Description: reduced size of the head segment of the sperm cell
Identifier: MP:0009235
Synonyms: decreased sperm head size; microcephalic sperm; microcephalous sperm; reduced sperm head size; small sperm heads; small-headed sperm
Parent terms: is a abnormal sperm head morphology
Child terms with annotated genes: pinhead sperm (3)

Genes whose perturbation gives this phenotype (9):
- Cep70 (centrosomal protein 70): Cep70<em1Qiao>/Cep70<em1Qiao> PMID:33980814
- Prm2 (protamine 2): Prm2<em1Hsc>/Prm2<em1Hsc> PMID:32727081; Prm2<em2Hsc>/Prm2<em2Hsc> PMID:32727081
- Hipk4 (homeodomain interacting protein kinase 4): Hipk4<tm1b(KOMP)Mbp>/Hipk4<tm1b(KOMP)Mbp> PMID:32163033
- Ccdc28a (coiled-coil domain containing 28A): Ccdc28a<em1Lwa>/Ccdc28a<em1Lwa> PMID:38597936
- Aspm (abnormal spindle microtubule assembly): Aspm<Gt(AJ0069)Wtsi>/Aspm<Gt(AJ0069)Wtsi> PMID:20823249; Aspm<Gt(AA0137)Wtsi>/Aspm<Gt(AA0137)Wtsi> PMID:20823249
- Pfn4 (profilin family, member 4): Pfn4<em1Hsc>/Pfn4<em1Hsc> PMID:35950913; Pfn4<em2Hsc>/Pfn4<em2Hsc> PMID:35950913
- AU040320 (expressed sequence AU040320): AU040320<tm1b(EUCOMM)Wtsi>/AU040320<tm1b(EUCOMM)Wtsi> PMID:29991750
- Wipf3 (WAS/WASL interacting protein family, member 3): Wipf3<tm1Tta>/Wipf3<tm1Tta> PMID:17573773
- Kcng4 (potassium voltage-gated channel, subfamily G, member 4): Kcng4<tm1(KOMP)Vlcg>/Kcng4<tm1(KOMP)Vlcg> PMID:27677211

Further genes annotated to more specific terms (3):
Henmt1, Ido1, Ppp1cc
